Transcription factor: ZNF572 (zinc finger protein 572)
Species: Homo sapiens
Database: ChEA3 tissue library, circulatory
Content: genes co-expressed with the factor in samples of this tissue

Co-expressed genes (300):
SLFN11, GTF3C3, DCLRE1A, ZNF879, WDR11, BBS12, EIF2A, CANX, EXOC2, TVP23C-CDRT4, ZNF112, POLR2B, PPP4R1, SPTLC1, LAMB1, COPB1, CTNNA1, MTNAP1, NCOA4, ZSCAN26, ERAP1, SCRN1, TM9SF2, EXOC1, NSD1,
WDR82, MYOF, NBR1, DOCK1, ZNF658B, HSP90B1, RPL4, TDRD7, COQ5, CCDC121, ZNF627, CAPRIN1, ST13, HNRNPK, ZMYM4, AGPAT5, CDV3, CADPS2, NUP133, CHD3, IFI16, TRIM34, SPECC1L, THNSL1, WASHC2A,
ATXN7L3B, EIF4A1, IP6K1, CTNND1, EIF4H, C1orf74, SMG8, YTHDF2, PLS3, HNRNPC, ATE1OSP, AJUBA, GDI2, EXOC6, LRIG3, ZCCHC18, TXNDC5, SPNS2, SMARCAD1, SPTAN1, ZNF146, CHD8, CARD6, FAM168B, BMP4,
DNAJC13, ATXN1L, JADE3, BTBD10, ZNF823, PTCHD3P2, UVRAG, FEZ2, YME1L1, KDM3B, NEK9, IPO5, MAT2B, GRAMD1C, CHRFAM7A, ZFR, ARHGEF28, ZNF300, RPS6, IFT70B, VIPAS39, PDIA6, BFAR, ARMCX6, MMRN1,
CLTC, EIF4G2, RP11-1277A3.2, USP22, DHX40, DYNC1I2, CDC42BPB, LAMA4, JOSD1, SRP72, CHD4, KHNYN, ZNF613, ZNF518B, EFEMP1, CCDC25, ZXDA, POMC, PCDHB18P, DERA, WASHC2C, TCF12, ABCB11, SLC16A1, LAP3,
INTS14, YEATS2, DHX9, TRIM22, KDM4D, RNF40, GTF2I, RHOBTB1, PRDM4, CMTR1, GNPAT, UNC119B, MAPK1, NUP98, FNBP1L, PIK3R4, AGPS, ZNF792, CCNJ, IPO11, RANBP6, TAF2, DAPK1, LARS1, SART3,
BOD1, UBQLN1, SND1, TSPAN6, ZSCAN16, ABCC2, CLCN4, PTK2, ZMYND8, DCAF12L1, USP7, HSPA5, ALX1, SMCR8, SRRM3, PARP4, MTOR, ZNF501, ZNF443, MCM3AP, PHETA2, FBXO28, KIAA0753, AQR, LRPPRC,
WASHC4, HEATR1, IFNA20P, BMP6, COPA, TRIM5, SETDB1, VIRMA, SEPTIN10, HYOU1, BMX, ZNF223, RP11-686D22.3, THBS1, FBH1, RPL6, ZBTB49, ANKRD50, SNAP23, PPP2CA, ARHGAP29, AKAP3, PDIA3, TAS2R5, ASH2L,
SPTLC2, EML1, MECOM, RP11-177C12.1, LSG1, EDN1, CUL1, MAP10, GSPT2, GPR161, CASP7, C2CD4D, HHEX, F2R, IDE, DDX60, LDAH, AC112229.1, COPS4, ADAR, DOCK9, AC092835.2, NOL11, PSMD10, GPC5,
CCNG1, TRIM21, ODAD2, OOSP1, SLC35G2, CTDSP2, SETD3, PRKCH, SIRAL1, USP51, ARCN1, TSPAN3, PLRG1, BAZ1B, PRDM10, GRB10, ZNF30, CERK, TPT1, FBLIM1, TRIM25, CCT6A, DDX1, TMCC3, PPP1R3B,
RPS3A, ADGRG6, THAP12, GMPR, TMEM123, PTTG1IP, TEK, EIF3E, FAR2, CFI, DHX8, PLPBP, ELAPOR2, CDYL2, ZW10, SNX4, CSDE1, GTF3C4, TRPM1, PKN1, PTPRB, NOTCH1, CNRIP1, ZMYND12, USP18,
MED1, TECTA, RIGI, WDR75, UGGT1, ZFYVE9, HPDL, VWF, XPC, ZKSCAN2, GNG12, TCP1, ASB7, WLS, HTR1B, DNAJC14, AVPR2, RMND1, OSBP, MYD88, TMED10, RAI14, CLCN3, ZNF502, SMARCAL1
